CAN-508
Homo sapiens, Probes & Drugs

Targets (18):
- CDK1 (cyclin dependent kinase 1): biochemical pActivity 4.36
- CDK7 (cyclin dependent kinase 7): biochemical pActivity 4.58; cellular pActivity 4.58
- CDK9 (cyclin dependent kinase 9): biochemical pActivity 6.46; cellular pActivity 6.46
- CCNE2 (cyclin E2): biochemical pActivity 4.88
- CCNT1 (cyclin T1): biochemical pActivity 6.46; cellular pActivity 6.46
- CDK4 (cyclin dependent kinase 4): biochemical pActivity 4.87; cellular pActivity 4.87
- CCNB1 (cyclin B1): biochemical pActivity 4.36
- CCNA2 (cyclin A2): biochemical pActivity 4.16
- RPS6KB1 (ribosomal protein S6 kinase B1): biochemical pActivity 5.0
- CCNB2 (cyclin B2): biochemical pActivity 4.36
- CCNH (cyclin H): biochemical pActivity 4.58; cellular pActivity 4.58
- CCNB3 (cyclin B3): biochemical pActivity 4.36
- CCND1 (cyclin D1): biochemical pActivity 4.87; cellular pActivity 4.87
- CDK2 (cyclin dependent kinase 2): biochemical pActivity 4.16
- RPS6KB2 (ribosomal protein S6 kinase B2): biochemical pActivity 5.0
- CCNT2 (cyclin T2): biochemical pActivity 6.46
- CCNA1 (cyclin A1): biochemical pActivity 4.16
- CCNE1 (cyclin E1): biochemical pActivity 4.88
